Gene set: CTCF_MEL cell line_mm9_4
Species: Mus musculus (genes given as human orthologs)
Database: Harmonizome dataset ENCODE Transcription Factor Binding Site Profiles
Set type: transcription factor binding site profile
Association: gene-transcription factor binding site profile associations by binding of transcription factor near transcription start site of gene in cell line
Measurement: transcription factor DNA-binding by ChIP-seq

Genes (2162):
AAAS AADAT AAMDC AANAT AARS2 AARSD1 AASDHPPT ABCA1 ABCA2 ABCA3 ABCB4 ABCB8 ABCC10 ABCC5 ABCC8 ABCD1 ABCD4 ABCG1 ABHD11 ABHD13 ABHD14A ABHD14B ABHD16A ABHD18 ABHD5
ABHD8 ABLIM3 ABR ABRAXAS1 ABRAXAS2 ABT1 ABTB1 ABTB2 ACAA2 ACADVL ACBD4 ACBD5 ACCSL ACE ACHE ACOT11 ACOT2 ACOT9 ACRBP ACSS2 ACTB ACTR1A ACTR1B ACYP1 ADAM9
ADAMTS17 ADAMTSL5 ADAP1 ADAR ADCK5 ADCY7 ADGRB1 ADGRB2 ADGRF3 ADH1A ADHFE1 ADIPOR1 ADK ADNP ADO ADPRHL1 ADPRS ADRA2A ADRA2B ADRM1 ADSL ADSS1 ADSS2 AFMID AFTPH
AGFG1 AGO1 AGO2 AHCYL1 AHCYL2 AHSA1 AIFM3 AIP AIPL1 AIRE AJM1 AKAP14 AKAP8L AKT1 ALDH16A1 ALDH18A1 ALDH5A1 ALDH7A1 ALDH8A1 ALG10B ALG5 ALKBH2 ALKBH4 ALKBH7 ALLC
ALMS1 ALOX12P2 ALOXE3 ALPK1 ALPL ALS2 AMDHD1 AMH AMIGO3 AMN AMZ2 ANAPC7 ANGPT1 ANGPTL4 ANGPTL6 ANK3 ANKLE1 ANKRD13B ANKRD13D ANKRD17 ANKRD2 ANKRD33 ANKRD39 ANKRD40 ANKRD42
ANKRD46 ANKRD52 ANKRD6 ANKRD63 ANO6 ANP32B ANTXR1 AOC2 AOX1 AP1AR AP1M1 AP1M2 AP2B1 AP3M1 AP4E1 AP5B1 AP5S1 APBA1 APC APEH APEX2 API5 APLF APMAP APOA1
APOB APOBEC2 APOBEC3B APOLD1 APOO AQR ARF5 ARHGAP19 ARHGAP26 ARHGAP30 ARHGAP39 ARHGAP45 ARHGAP9 ARHGDIA ARHGEF12 ARHGEF16 ARHGEF39 ARID2 ARID3A ARK2N ARL2 ARL4D ARL5C ARL8B ARMC5
ARMC7 ARMC9 ARNT ARPC3 ARPC5 ARRB2 ARRDC2 ARRDC3 ARRDC5 ARTN ASAP2 ASB16 ASB18 ASB4 ASB6 ASCL5 ASF1A ASF1B ASGR1 ASIC1 ASIC5 ASL ASNSD1 ASPNAT ASXL2
ATAD1 ATAD2B ATAD3A ATF5 ATG101 ATG4D ATG9B ATL1 ATMIN ATOH8 ATOSA ATOSB ATP11A ATP1A1 ATP2C2 ATP5F1D ATP5MC2 ATP5ME ATP5MJ ATP5PB ATP5PO ATP6V0D1 ATP6V0E2 ATP6V1D ATP6V1G2
ATP7A ATP8B1 ATP8B2 ATP8B3 ATP9A ATPSCKMT ATRAID ATRNL1 ATXN1 ATXN1L ATXN2L ATXN7L1 AUP1 AURKAIP1 AVL9 AVPR1B AZI2 B3GALT6 B3GLCT B3GNT3 B3GNT8 B3GNT9 B4GALNT1 B4GALT7 B9D1
BACC1 BAK1 BAMBI BANF1 BAZ1B BAZ2A BBC3 BBOF1 BBS1 BCAP31 BCAS2 BCCIP BCKDHA BCL11A BCL2 BCL2L1 BCL2L11 BCL6B BCL7A BCL7C BCLAF3 BDH2 BECN1 BEND3 BEST1
BGLAP BHLHE40 BICDL2 BID BIRC3 BIVM BLOC1S3 BLOC1S4 BLTP2 BLVRB BMP1 BMS1 BNIP2 BOD1L1 BOLA1 BOLA2 BOLA3 BORCS5 BPI BPIFA2 BPNT1 BPTF BRD7 BRI3BP BRK1
BRWD3 BSCL2 BSG BSND BTBD10 BTBD16 BTBD18 BTC BTG1 BTN1A1 BTNL10P BUB1 BUD13 BYSL BZW1 C11orf16 C11orf86 C12orf43 C12orf56 C12orf57 C16orf46 C16orf90 C17orf75 C17orf78 C18ORF21
C19orf12 C1GALT1 C1orf35 C1orf50 C1orf52 C1QA C1QBP C1QC C1QL4 C1R C1RL C1S C22orf23 C2CD3 C2CD4B C2CD4D C2orf42 C2orf68 C4orf36 C4orf46 C4orf51 C5orf15 C5orf24 C5orf63 C6orf118
C6orf89 C8G C8orf82 C9orf40 C9orf78 CA13 CAB39 CABIN1 CABP1 CABYR CACNA1S CACNB3 CACNG5 CACTIN CACYBP CALCOCO2 CALR CAMK1D CAMKK2 CAMTA2 CAND2 CAPN1 CAPN10 CAPN8 CARM1
CARS1 CARS2 CASKIN2 CASP2 CASTOR1 CBFA2T3 CBL CBLC CBX2 CBX4 CBY1 CC2D1B CCBE1 CCDC102A CCDC110 CCDC124 CCDC126 CCDC137 CCDC142 CCDC177 CCDC181 CCDC186 CCDC191 CCDC28A CCDC38
CCDC42 CCDC59 CCDC6 CCDC71L CCDC73 CCDC83 CCDC88C CCDC97 CCDC9B CCIN CCL1 CCL25 CCNA2 CCNC CCNY CCP110 CCR10 CCR4 CCT5 CCT6A CCT6B CCT7 CD151 CD276 CD2BP2
CD300LG CD47 CD55 CD6 CD7 CDC123 CDC14A CDC16 CDC25A CDC25B CDC34 CDC42BPG CDC42EP1 CDC42EP2 CDC42EP4 CDC6 CDC73 CDH10 CDH23 CDH24 CDIP1 CDIPT CDK16 CDK17 CDK18
CDK19 CDK20 CDK2AP2 CDK5RAP1 CDK5RAP3 CDK6 CDK9 CDKAL1 CDKL3 CDKL4 CDKN2A CDKN2B CDS2 CDSN CEACAM1 CEBPA CEBPB CEBPD CELF1 CELF5 CENATAC CENPA CENPB CENPC CENPS
CEP120 CEP162 CEP164 CEP55 CEP70 CEP76 CEP85 CERCAM CERK CFAP100 CFAP184 CFAP20 CFAP210 CFAP276 CFAP52 CFAP68 CFAP77 CFAP97D1 CGNL1 CGRRF1 CHADL CHCT1 CHD1L CHD2 CHD9
CHEK2 CHIT1 CHKB CHMP1A CHMP7 CHP1 CHPF CHRM1 CHRM4 CHRM5 CHRNB4 CHST11 CHSY1 CIAO1 CIAO3 CIART CIBAR2 CIDEB CILK1 CIMIP5 CIPC CIROZ CITED2 CIZ1 CKAP2L
CLCC1 CLCN2 CLCN3 CLCN4 CLDN20 CLEC18A CLEC2D CLEC4D CLEC4G CLHC1 CLN5 CLPB CLPP CLPTM1 CLU CMTM3 CNBD2 CNDP2 CNEP1R1 CNIH1 CNIH4 CNMD CNN2 CNNM2 CNNM3
CNNM4 CNPPD1 CNPY4 CNTNAP1 COASY COG1 COG2 COG5 COIL COL12A1 COL13A1 COL1A1 COL1A2 COL26A1 COL6A2 COL9A2 COMMD1 COMTD1 COPG1 COPRS COPS2 COPS5 COPS7A COQ2 CORIN
CORO1C CORO2A COX14 COX15 COX17 COX19 COX6A1 COXFA4L2 COXFA4L3 CPEB3 CPED1 CPLX2 CPOX CPSF1 CPSF7 CPT1A CPT1C CPZ CR1L CRAMP1 CRB2 CRB3 CRBN CREBL2 CRH
CRISP2 CRK CRLS1 CROCC CRTAP CRTC3 CRYZ CSDC2 CSF3 CSHL1 CSK CSMD3 CSNK2A2 CSNK2B CSPP1 CST6 CSTL1 CTC1 CTCF CTDSP1 CTHRC1 CTSA CTSO CTXN1 CUEDC2
CUL4A CUL5 CUTC CUX1 CWF19L2 CWH43 CXCL3 CXCR1 CXCR4 CXXC1 CYB561 CYB561D1 CYBA CYBRD1 CYC1 CYP19A1 CYP1A1 CYP21A2 CYP27A1 CYP2W1 CYREN CYTH4 DACT3 DALRD3 DAND5
DAP3 DAPK2 DAZAP2 DAZL DBNL DBT DCBLD1 DCPH1 DCTN1 DCTPP1 DCXR DDAH2 DDB2 DDIAS DDIT4 DDO DDR1 DDT DDX18 DDX19A DDX20 DDX23 DDX24 DDX27 DDX41
DDX43 DDX46 DDX47 DDX59 DECR2 DEF8 DEFB119 DEFB129 DENND10 DENND4B DENND6B DENR DEPTOR DERA DESI2 DET1 DEXI DGAT1 DGCR6 DGKA DGKE DGKZ DHDDS DHFR DHRS1
DHRS11 DHRS13 DHRS4 DHRS7B DHX16 DHX34 DHX37 DHX57 DHX58 DHX8 DHX9 DIAPH1 DIP2A DIP2B DIPK1A DKK4 DLEC1 DLG3 DLGAP5 DLK2 DLL4 DLX2 DLX3 DMTN DMWD
DNAAF9 DNAH1 DNAH2 DNAJB12 DNAJB14 DNAJB2 DNAJB5 DNAJC1 DNAJC11 DNAJC12 DNAJC22 DNASE1L2 DNER DNLZ DNM1 DNMBP DNMT3A DNMT3L DNPEP DOCK10 DOK2 DOK4 DOP1A DOP1B DOT1L
DPH7 DPP3 DPP8 DPY19L1 DPY19L4 DRC10 DRC12 DRC2 DRC3 DSCR8 DSEL DTD1 DTL DTNBP1 DTWD2 DTX3L DTX4 DTYMK DUOXA1 DUS3L DUS4L DUSP1 DUSP12 DUSP13B DUSP16
DUSP23 DUSP28 DUSP3 DVL2 DYNC1LI2 E2F5 ECHDC1 ECRG4 ECT2L EDRF1 EEF1AKMT2 EEF1E1 EEF2 EEF2KMT EEIG2 EFCAB14 EFCAB6 EFEMP2 EFNA1 EFNB1 EGLN3 EGR1 EGR2 EHBP1L1 EHD1
EHD2 EHD3 EHHADH EID2 EID2B EIF1AD EIF1AX EIF2AK1 EIF2B3 EIF2B4 EIF2B5 EIF2S1 EIF2S3 EIF3F EIF3G EIF5A EIF5B ELAPOR1 ELF2 ELF3 ELF4 ELL ELN ELOVL4 ELP6
EMC3 EMC8 EMILIN2 EML2 EML3 EMP3 ENDOV ENOPH1 ENTPD5 ENTPD6 EOGT EP400 EPHA1 EPHB1 EPHB3 EPHB6 EPN2 EPO EPOR EPPIN EPS15L1 ERAP1 ERBB3 ERCC1 ERCC4
ERCC5 ERCC8 ERFE ERH ERICH6B ERLIN2 ERMARD ERMP1 ERP27 ESAM ESCO1 ESPN ESR2 ESS2 ESYT1 ETFDH ETS2 ETV2 EWSR1 EXD1 EXOC7 EXOC8 EXOG EXOSC4 EXOSC5
EXOSC6 EXOSC8 EXT2 EXTL3 FAAP100 FAAP20 FADD FADS2 FADS6 FAF2 FAM131B FAM133B FAM151B FAM156A FAM161A FAM167B FAM171A2 FAM174C FAM178B FAM187B FAM199X FAM220A FAM222A FAM227A FAM227B
FAM228B FAM241B FAM32A FAM3C FAM50B FAM78A FAM89B FANCA FANCC FANCD2 FANCE FANCG FASTKD5 FBL FBP2 FBXL15 FBXL18 FBXL22 FBXL6 FBXL9P FBXO11 FBXO33 FBXO34 FBXO42 FBXO43
FBXO47 FBXO6 FBXO7 FBXO9 FBXW5 FCHO2 FCHSD2 FDXACB1 FEM1A FERMT3 FERRY3 FES FFAR1 FGD6 FGF19 FGF7 FHIP2A FHIP2B FHOD3 FIG4 FIMP1 FITM2 FJX1 FKBP10 FKBP11
FKBP2 FKBP4 FKBP7 FLACC1 FLII FLNB FLT3LG FMC1 FMOD FNDC8 FNDC9 FNIP2 FNTB FOSB FOXD2 FOXJ1 FOXO6 FOXS1 FPGS FRG1 FRMD6 FRS3 FRY FTO FUCA1
FUT4 FUT7 FUZ FXN FXR2 FXYD3 FYB2 FZD5 GAA GABBR1 GABPB2 GADD45A GADD45B GADD45G GADD45GIP1 GALK2 GALNT10 GALNT4 GALP GALT GAREM1 GAREM2 GAS1 GAS2L1 GASK1B
GATA3 GATAD1 GATAD2B GATB GBGT1 GBP2 GBP3 GCC1 GCLC GCLM GCSAM GDA GDF15 GDF5 GDPD1 GDPD5 GEMIN4 GFI1B GFM1 GGA1 GGCX GGT7 GHR GIGYF1 GIMAP3P
GIMAP8 GIN1 GINS4 GIPC3 GIPR GIT1 GJC2 GLB1 GLE1 GLI1 GLIPR2 GLOD5 GLYCTK GMFG GNA14 GNAI3 GNAT1 GNB3 GNG10 GNG3 GNG7 GNG8 GNL3 GNL3L GNMT
GNPDA1 GNPTAB GOLGA2 GOLGA5 GOLGB1 GOLT1A GON4L GON7 GORASP2 GOSR1 GOT1L1 GOT2 GPAA1 GPANK1 GPAT2 GPATCH3 GPR107 GPR108 GPR157 GPR160 GPRASP2 GPRC5B GPS2 GRHPR GRIFIN
GRIK4 GRINA GRK2 GRK4 GRK5 GRM8 GRN GSK3A GSTM1 GSTO1 GSTP1 GSTT2 GTF2H2 GTF3C6 GTPBP4 GTSF1L GUCA1B GUCY1B2 GUF1 GVINP1 GYPA GYS1 GZF1 H1-6 H2AC11
H2AC13 H2AC20 H2AC21 H2AC25 H2AZ1 H2AZ2 H2BC11 H2BC13 H2BC14 H2BC21 H2BC26 H3-3A H3-3B H3C6 H4C11 H4C14 H4C16 H4C3 H4C6 H6PD HADH HAL HAP1 HAPLN2 HARS1
HARS2 HAS2 HASPIN HAUS4 HAUS7 HBEGF HBQ1 HCAR1 HCN3 HCRT HCRTR1 HDAC1 HDAC10 HDDC3 HDLBP HEATR5A HECTD1 HEPACAM2 HERC4 HES1 HES2 HEXIM1 HGFAC HIBADH HIC1
HIF1AN HIF3A HINT2 HIRA HJURP HLA-DOA HLA-DQA1 HLA-E HM13 HMG20A HMG20B HMGCS2 HMGN5 HNRNPC HNRNPDL HNRNPH1 HNRNPM HNRNPUL1 HOGA1 HOMER3 HOOK2 HOXC10 HOXC5 HOXD12 HPS1
HROB HS1BP3 HSBP1 HSCB HSD17B14 HSD17B6 HSD3B7 HSH2D HSPB6 HSPB9 HTR1A HTR3B HTRA2 HYCC1 IAH1 ICAM4 ICAM5 IDH1 IDNK IDUA IFFO1 IFIH1 IFIT2 IFITM3 IFT122
IFT140 IFT20 IFT38 IFT46 IFT80 IGF1R IGFBP3 IGFBP4 IGSF9 IKBKE IL11 IL17RA IL20RA IL27RA IL4I1 IL6 IL9R ILF2 ILF3 INAVA INCA1 ING2 ING5 INHBE INKA1
INO80 INO80D INPP5E INSRR INSYN2B INTS1 INTS10 INTS15 INTS7 INTU IQUB IRAG1 IRAK1 IRAK2 IRAK3 IRF5 IRF7 IRF9 IRGC IRGQ IRS2 ISCA1 ISCU ISG20L2 ISLR2
ISOC2 IST1 ITGA10 ITGA4 ITGA8 ITGA9 ITGB6 ITIH1 ITLN1 ITM2C ITPA ITPK1 ITPKB ITPKC ITPRIP IZUMO1 IZUMO2 JADE2 JAGN1 JMJD8 JRK JUP KANSL1 KATNBL1 KAZALD1
KBTBD13 KBTBD3 KCNA7 KCNG3 KCNH1 KCNJ11 KCNK13 KCNK4 KCTD18 KCTD3 KCTD6 KCTD7 KDELR1 KDM1A KDM3A KDM3B KDM7A KEAP1 KEL KHDC4 KHK KIAA0513 KIAA1191 KIDINS220 KIF17
KIF18B KIF1B KIF20B KIF23 KIF26A KIF26B KIFAP3 KIFC1 KIFC2 KIFC3 KIRREL2 KLC2 KLC3 KLF1 KLF16 KLHDC10 KLHDC3 KLHDC9 KLHL11 KLHL22 KLHL24 KMT2A KMT2B KPNA6 KPNB1
KPTN KRABD3 KRTAP10-7 KRTAP12-2 KRTCAP2 KXD1 LACTBL1 LAMA5 LAMC1 LAMTOR2 LARP1B LARS2 LATS1 LDAH LENG1 LETM2 LETMD1 LGI4 LGR6 LIAT1 LIF LIG4 LIMD1 LIMD2 LIMK2
LIN52 LITAF LLGL1 LMBRD1 LMO1 LMOD3 LMTK2 LOC100505478 LOC100505767 LPCAT3 LPCAT4 LRCH1 LRCOL1 LRIG2 LRMDA LRP10 LRP4 LRRC15 LRRC24 LRRC3C LRRC41 LRRC45 LRRC4C LRRC59 LRRC66
LRRC71 LRRC73 LRRC75A LRRK1 LRRN3 LRWD1 LSM11 LSM2 LSM4 LSM7 LSMEM1 LSR LTB LTB4R2 LTBP1 LTBP2 LTBP4 LTC4S LY6G5B LY6K LYL1 LYRM7 LYRM9 LYSMD1 LYZL6
LZIC M1AP M6PR MACROD1 MAD2L2 MADCAM1 MAF1 MAFA MAFF MAGIX MAGT1 MAN2A1 MAN2A2 MAN2B2 MAN2C1 MANSC4 MAP1LC3B MAP2K1 MAP3K15 MAP3K3 MAP3K6 MAP4K5 MAP7 MAPK14 MAPK1IP1L
MAPK3 MAPK9 MAPKAPK3 MAPKAPK5 MAPKBP1 MAPT MARCHF5 MARCHF9 MARCKSL1 MARF1 MARK4 MARS1 MAST1 MAT2A MATCAP1 MATCAP2 MATR3 MAZ MBD4 MC1R MC3R MC5R MCAT MCM3AP MCM5
MCM9 MCPH1 MDM2 MDN1 ME2 MEA1 MEAF6 MED11 MED13 MED18 MED19 MED20 MED22 MED23 MED4 MEGF10 MEGF8 MEIS3 MELTF MEMO1 MEN1 MEPCE MESP1 METAP1D METTL13
METTL17 METTL21A METTL25 METTL2A METTL5 MEX3B MFAP1 MFSD8 MGAT5 MGST3 MICAL2 MICAL3 MICOS13 MIDN MIEF2 MIEN1 MIF4GD MIGA2 MINPP1 MIPEP MIR1199 MIR129-1 MIR143 MIR145 MIR148B
MIR17 MIR17HG MIR187 MIR18A MIR191 MIR192 MIR194-2 MIR19A MIR20A MIR23A MIR24-2 MIR27A MIR2861 MIR3065 MIR338 MIR375 MIR3960 MIR425 MIR449A MIR449B MIR449C MIR484 MIR5100 MIR615 MIR718
MIR759 MIR762 MIR92B MIRLET7G MIS18BP1 MISO1 MITD1 MLF2 MLKL MLLT1 MLST8 MLXIP MMAA MMP17 MND1 MOAP1 MOB3B MOCS1 MON1A MORF4L1 MORF4L2 MORN2 MORN3 MPC1 MPDU1
MPND MPP2 MRGBP MRGPRE MRI1 MRM1 MRM2 MROH1 MRPL11 MRPL17 MRPL20 MRPL23 MRPL30 MRPL33 MRPL34 MRPL38 MRPL39 MRPL4 MRPL40 MRPL45 MRPL50 MRPL53 MRPL9 MRPS12 MRPS14
MRPS16 MRPS17 MRPS18A MRPS18B MRPS2 MRPS23 MRPS26 MRPS33 MS4A10 MSANTD1 MSH3 MSH4 MSI1 MSL1 MSL3 MSRA MSRB1 MSRB2 MST1R MTARC2 MTERF1 MTF1 MTFMT MTFP1 MTHFD1L
MTHFD2 MTHFS MTMR6 MTMR9 MTNR1A MTRES1 MTRF1L MTTP MTX1 MUC1 MUS81 MXD1 MXD3 MXI1 MYC MYH11 MYH4 MYL12A MYL12B MYL6 MYLK4 MYNN MYO10 MYO19 MYO1A
MYO1C MYO1D MYO1H MYO3B MYO7A MYOG MYORG MYOZ1 MYRF N4BP2 N4BP2L2 NAA20 NABP2 NAE1 NAGPA NANOG NAPA NAPRT NARF NAT8 NBEAL1 NBN NCAM2 NCAPG NCAPG2
NCBP3 NCEH1 NCF1 NCK1 NCKAP1 NCKIPSD NCMAP NCOR2 NDC80 NDOR1 NDRG3 NDUFA12 NDUFA13 NDUFA3 NDUFA6 NDUFA7 NDUFAB1 NDUFAF2 NDUFAF3 NDUFAF4 NDUFAF6 NDUFB10 NDUFB7 NDUFC1 NDUFS2
NDUFS7 NDUFV1 NDUFV2 NDUFV3 NECAP1 NECAP2 NEDD4L NEK3 NEK5 NEK7 NEK8 NES NEU1 NEURL2 NEUROG2 NFATC1 NFIL3 NFKB2 NFKBIA NFKBIL1 NFS1 NFX1 NGDN NGFR NHEJ1
NHERF4 NHLRC1 NHP2 NIBAN3 NIF3L1 NIFK NIPAL1 NIPAL3 NIPBL NIPSNAP2 NIT2 NKIRAS2 NKPD1 NLE1 NLRX1 NME1 NME6 NME8 NMNAT1 NMRK2 NMUR1 NNMT NOB1 NOC3L NODAL
NOL10 NOL11 NOL4L NOL7 NOL9 NOMO1 NONO NOP10 NOP14 NOP56 NOP9 NOPCHAP1 NOXA1 NPC1 NPDC1 NPFF NPHP3 NPL NPM3 NPR1 NPR2 NPTN NQO2 NR1H3 NR2C1
NR6A1 NRN1L NRTN NRXN2 NSFL1C NSMCE4A NSUN4 NT5C NT5C1A NT5M NTN5 NTNG1 NTRK1 NTS NUB1 NUDT1 NUDT17 NUDT19 NUDT5 NUDT8 NUF2 NUP133 NUP160 NUP210 NUP50
NUP62 NUP85 NUP88 NUS1 NUTF2 NWD1 NXN NXPE4 NXPH1 NYAP1 OAT OCEL1 OCM OCRL OCSTAMP ODAD1 ODF2 ODR4 OGFOD2 OLFM2 OLFML2A OLFML3 OMA1 OPRD1 OR2AG2
OR2H2 OR51M1 OR6S1 ORAI1 ORAI3 ORMDL2 OSBP OSBPL3 OSBPL7 OSCAR OSCP1 OSM OTOS OTUD3 OVCA2 OXCT1 OXLD1 OXSR1 OXT P2RY13 P2RY6 P3H1 P3H3 P3H4 P4HA1
PABPC4 PACRG PACSIN2 PAFAH2 PAGR1 PAIP2 PAK1IP1 PALM PAPSS2 PARK7 PARL PARM1 PARP11 PARP16 PARP3 PARP9 PATZ1 PAXBP1 PBRM1 PCBD2 PCBP2 PCDHA1 PCDHA2 PCDHA4 PCDHA6
PCDHA7 PCDHA8 PCDHB10 PCDHB11 PCDHB17P PCDHB3 PCDHB4 PCDHB5 PCDHGB3 PCDHGB6 PCDHGB7 PCED1A PCGF1 PCGF2 PCID2 PCNT PCNX1 PCNX2 PCP4 PCSK1N PCSK7 PDCD2L PDE4A PDHB PDK2
PDLIM7 PDRG1 PDS5A PDS5B PDXDC1 PDXP PDZD7 PDZD9 PEAK1 PEAR1 PENK PEX1 PEX10 PEX11B PEX11G PEX12 PEX26 PEX5 PEX7 PFAS PFDN5 PFKFB1 PFKL PFKP PFN4
PGA5 PGAM5 PGGHG PGM3 PHB1 PHLDA2 PHLDB1 PHLPP1 PHOSPHO2 PHRF1 PHYH PHYKPL PIDD1 PIERCE1 PIEZO1 PIGC PIGO PIGV PIGW PIGY PIGZ PIH1D1 PIK3AP1 PIK3C2B PIK3IP1
PIK3R5 PIKFYVE PIM1 PIM2 PIMREG PIN1 PINK1 PINLYP PINX1 PIP4K2A PIP5K1A PIP5K1C PIP5KL1 PIR PITPNC1 PITPNM1 PKD1L2 PKD1L3 PKDREJ PKIB PKLR PKN3 PLA2G1B PLA2G3 PLA2G6
PLAA PLAUR PLBD2 PLCB3 PLCD3 PLCG1 PLCL1 PLCL2 PLD2 PLEC PLEKHA2 PLEKHA3 PLEKHA4 PLEKHB1 PLEKHG2 PLEKHG4 PLEKHG5 PLEKHO2 PLIN3 PLK4 PLPP2 PLPP5 PLRG1 PLXDC1 PLXNA1
PLXNA2 PLXNC1 PMM1 PMPCB PNISR PNP POC1A POC1B POFUT2 POGLUT2 POLA2 POLD1 POLD2 POLE POLE2 POLM POLQ POLR1A POLR2C POLR2F POLR2H POLR2J POLR3A POLR3E POLR3GL
POM121 POMC POMK POMT1 POP5 POP7 POU2F1 POU2F2 PPA2 PPARD PPDPF PPEF2 PPFIA3 PPFIA4 PPIF PPIP5K2 PPM1D PPM1F PPM1G PPM1J PPM1N PPME1 PPOX PPP1CA PPP1CB
PPP1R13L PPP1R14A PPP1R14B PPP1R15A PPP1R36 PPP1R3C PPP1R42 PPP1R9B PPP2CB PPP2R2A PPP2R2D PPP2R5B PPP3R1 PPP4C PPP5C PPP6R2 PPRC1 PPY PRADC1 PRCP PRDM1 PRDX1 PREP PRKAA1 PRKAB1
PRKAG1 PRKCD PRKCG PRKN PRKX PRMT1 PRMT2 PRMT2IP PRMT3 PRMT9 PRND PRODH2 PROM2 PRPF18 PRPF40B PRPH PRPSAP1 PRR13 PRRC2A PRRC2C PRSS27 PRSS38 PRSS41 PRSS48 PRSS56
PRSS57 PRXL2C PSIP1 PSMA1 PSMB4 PSMB5 PSMB6 PSMC3 PSMC3IP PSMC4 PSMC6 PSMD1 PSMD11 PSMD6 PSME1 PSME3 PSMG2 PSMG3 PSORS1C2 PSPH PSTK PTCD3 PTGDR2 PTGER3 PTGES2
PTGR1 PTH2R PTK2B PTMA PTMS PTP4A1 PTP4A2 PTPN2 PTPN3 PTPN6 PTPN7 PTPN9 PTPRA PTPRE PTPRF PTPRU RAB5IF RAMAC RBIS RETREG2 REX1BD RIPOR1 RIPOR3 RMC1 RMP64
RUBCNL SACK1D SACK1E SACK1H SAXO5 SELENOI SGF29 SLC33A2 SLC61A1 SLC75A1 SLX9 SPMAP1 SPMIP4 STUM TAFA2 TEDC1 TENT5A TENT5B TENT5D TESMIN TIMCC TMEM121B TMEM250 TMEM267 TOGARAM2
TRMO TSLIG3B TSPOAP1 USF3 UTP25 VPS35L VSIR XTBD1 YJU2 ZFTA ZFTRAF1 ZNG1A
